# integrin alphav-beta3 complex

Organism: Canis lupus familiaris
Source: Gene Ontology annotations
Aspect: cellular component
Evidence codes: IEA electronic annotation

An integrin complex that comprises one alphav subunit and one beta3 subunit.

Genes annotated directly (1):
- ITGAV (integrin subunit alpha V): part of, IEA

Identifier: GO:0034683
Synonyms: alphav-beta3 integrin complex
Parent terms: is a integrin complex
